Ferritin (FTH1)
Therapeutic Target Database, clinical trial target

Gene: FTH1
Synonyms: PIG15; OK/SW-cl.84; Ferritin heavy chain; Ferritin H subunit; FTHL6; FTH; Cell proliferationinducing gene 15 protein; Cell proliferation-inducing gene 15 protein
Class: Metal ion oxidoreductase
EC number: EC 1.16.3.1
Function: Important for iron homeostasis. Has ferroxidase activity. Iron is taken up in the ferrous form and deposited as ferric hydroxides after oxidation. Also plays a role in delivery of iron to cells. Mediates iron uptake in capsule cells of the developing kidney. Stores iron in a soluble, non-toxic, readily available form.

Drugs by highest clinical status
Phase 1/2: Ferritarg P
